# unsaturated fatty acid biosynthetic process

Organism: Xenopus tropicalis
Source: Gene Ontology annotations
Aspect: biological process
Evidence codes: IBA biological aspect of ancestor; IEA electronic annotation

The chemical reactions and pathways resulting in the formation of an unsaturated fatty acid, any fatty acid containing one or more double bonds between carbon atoms.

Genes annotated directly (1):
- scd (stearoyl-CoA desaturase (delta-9-desaturase)): involved in, IBA

Genes annotated directly: acts upstream of or within, IEA (9):
elovl3, elovl4, elovl1, fads1, elovl5, elovl6, fads2, elovl2, elovl7

Further genes annotated to more specific terms (7):
ptgs1 ptges3 prxl2b ptgis ptges2 ptges ptgs2

Identifier: GO:0006636
Synonyms: unsaturated fatty acid anabolism; unsaturated fatty acid biosynthesis; unsaturated fatty acid formation; unsaturated fatty acid synthesis
Parent terms: is a fatty acid biosynthetic process; is a unsaturated fatty acid metabolic process
Child terms with annotated genes: prostanoid biosynthetic process (7)
